PD135795
Homo sapiens, Probes & Drugs

Targets (4):
- F10 (coagulation factor X): biochemical pActivity 4.19
- F2 (coagulation factor II, thrombin): biochemical pActivity 6.3
- PLAU (plasminogen activator, urokinase): covalent; biochemical pActivity 7.21
- PLG (plasminogen): biochemical pActivity 4.97
